Organism: Rattus norvegicus
Source: Alliance of Genome Resources disease annotations
Evidence codes: IEA electronic annotation

Associated genes (1):
- Kitlg (KIT ligand): implicated via orthology, IEA based on KITLG (Hsa)

Disease: autosomal dominant nonsyndromic deafness 69
An autosomal dominant nonsyndromic deafness that has material basis in mutation in the KITLG gene on chromosome 12q21.
Identifier: DOID:0110590
Synonyms: autosomal dominant deafness 69; AUTOSOMAL DOMINANT NONSYNDROMIC HEARING LOSS 69; DCUA; Deafness, autosomal dominant 69, unilateral or asymmetric; DEAFNESS, CONGENITAL, UNILATERAL OR ASYMMETRIC; DFNA69
Parent terms: is a autosomal dominant nonsyndromic deafness
